# cellular response to heat

Organism: Arabidopsis thaliana
Source: Gene Ontology annotations
Aspect: biological process
Evidence codes: IBA biological aspect of ancestor; IDA direct assay; IEA electronic annotation; IEP expression pattern; IGI genetic interaction; IMP mutant phenotype; ISS sequence or structural similarity; NAS non-traceable author statement; TAS traceable author statement

Any process that results in a change in state or activity of a cell (in terms of movement, secretion, enzyme production, gene expression, etc.) as a result of a heat stimulus, a temperature stimulus above the optimal temperature for that organism.

Genes annotated directly (37):
- Tudor2 (TUDOR-SN protein 2): involved in, IDA PMID:25736060; IEA
- AT1G76010 (Alba DNA/RNA-binding protein): involved in, IDA PMID:35817823
- ATERDJ3A (DNAJ heat shock N-terminal domain-containing protein): acts upstream of or within, TAS PMID:18980646
- WRKY26 (WRKY DNA-binding protein 26): acts upstream of or within, IMP PMID:21336597
- ELIP2 (Chlorophyll A-B binding family protein): involved in, IEP PMID:11706180
- AT1G33880 (Avirulence induced gene (AIG1) family protein): acts upstream of or within, IGI with AT1G33880, AT1G33890, AT1G33900, AT1G33910 PMID:33221412
- Tudor1 (TUDOR-SN protein 1): involved in, IDA PMID:25736060; IEA
- AT3G07030 (Alba DNA/RNA-binding protein): involved in, IDA PMID:35817823
- AT1G80510 (Transmembrane amino acid transporter family protein): involved in, IEP PMID:35377091
- AT1G33270 (Acyl transferase/acyl hydrolase/lysophospholipase superfamily protein): involved in, IDA PMID:37006186
- RAP2.6 (uncharacterized protein): acts upstream of or within, IEP PMID:21069430
- WRKY25 (WRKY DNA-binding protein 25): acts upstream of or within, IMP PMID:21336597
- DREB26 (Integrase-type DNA-binding superfamily protein): acts upstream of or within, IEP PMID:21069430
- LAP2 (Cytosol aminopeptidase family protein): involved in, IDA PMID:22493451
- DEG14 (Trypsin family protein with PDZ domain-containing protein): acts upstream of or within, IEP PMID:24719325; IMP PMID:24719325
- HSFA2 (heat shock transcription factor A2): acts upstream of or within, IEP PMID:20089772 | involved in, IBA
- AT1G33910 (P-loop containing nucleoside triphosphate hydrolases superfamily protein): acts upstream of or within, IGI with AT1G33880, AT1G33890, AT1G33900, AT1G33910 PMID:33221412
- SAP10 (stress-associated protein 10): acts upstream of or within, IEP PMID:21695274
- CP12-2 (CP12 domain-containing protein 2): involved in, IEP PMID:18974062
- AT1G20220 (Alba DNA/RNA-binding protein): involved in, IDA PMID:35817823
- BAG7 (BCL-2-associated athanogene 7): acts upstream of or within, IMP PMID:20231441
- AT1G01940 (Cyclophilin-like peptidyl-prolyl cis-trans isomerase family protein): acts upstream of or within, IMP PMID:35262729
- AT3G07930 (DNA glycosylase superfamily protein): acts upstream of or within, IMP PMID:35061303
- AT1G33900 (P-loop containing nucleoside triphosphate hydrolases superfamily protein): acts upstream of or within, IGI with AT1G33880, AT1G33890, AT1G33900, AT1G33910 PMID:33221412
- ELIP1 (Chlorophyll A-B binding family protein): involved in, IEP PMID:11706180
- WRKY33 (WRKY DNA-binding protein 33): acts upstream of or within, IMP PMID:21336597
- CYS1 (cystatin-1): acts upstream of or within, IEP PMID:20526604
- AT1G33930 (P-loop containing nucleoside triphosphate hydrolases superfamily protein): acts upstream of or within, IGI with AT1G33880, AT1G33890, AT1G33900, AT1G33910 PMID:33221412
- EMB1241 (Co-chaperone GrpE family protein): acts upstream of or within, IGI with cpHsc70-1 PMID:32038688
- LAP1 (Cytosol aminopeptidase family protein): involved in, IDA PMID:22493451
- DREB19 (Integrase-type DNA-binding superfamily protein): acts upstream of or within, IEP PMID:21069430
- AT1G33890 (Avirulence induced gene (AIG1) family protein): acts upstream of or within, IGI with AT1G33880, AT1G33890, AT1G33900, AT1G33910 PMID:33221412
- AT5G51740 (Peptidase family M48 family protein): acts upstream of or within, IMP PMID:28936218
- AT3G26020 (Protein phosphatase 2A regulatory B subunit family protein): acts upstream of or within, IMP PMID:35262729
- CP12-3 (CP12 domain-containing protein 3): involved in, IEP PMID:18974062
- AT5G47550 (Cystatin/monellin superfamily protein): acts upstream of or within, IMP PMID:28756655
- CMT2 (chromomethylase 2): acts upstream of or within, IMP PMID:25503602

Genes annotated directly: involved in, IBA (34):
AT-HSFA5, AT-HSFA7B, AT1G54400, AT1G76770, AT1G76780, AT2G27140, AT3G10680, AT4G18870, AT5G20970, CLPB2, CLPB3, CLPB4, CR88, HSF A4A, HSF1, HSF3, HSFA1D, HSFA1E, HSFA3, HSFA6A, HSFA6B, HSFA7A, HSFA8, HSFA9, HSFC1,
HSP101, HSP81-2, HSP81-3, Hsp81.4, Hsp89.1, HSP90.1, J2, J3, RHA1

Genes annotated directly: involved in, ISS (5):
- AT5G19350 (RNA-binding (RRM/RBD/RNP motifs) family protein)
- RBP47A (RNA-binding protein 47A)
- RBP47B (RNA-binding protein 47B)
- RBP47C (RNA-binding protein 47C)
- RBP47C' (RNA-binding protein 47C')

Shown not to apply (2):
- DSPTP1 (dual specificity protein phosphatase 1): involved in, NAS PMID:10036776
- CP12-1 (CP12 domain-containing protein 1): involved in, IEP PMID:18974062

Further genes annotated to more specific terms (9):
AT5G48570 BBX18 ER HSBP LARP1a PIFI ROF1 SAR1 XRN4

Identifier: GO:0034605
Synonyms: cellular response to heat stress
Parent terms: is a response to heat; is a cellular response to stress
Child terms with annotated genes: mRNA export from nucleus in response to heat stress (1); cellular heat acclimation (11)
